GO term: structural molecule activity
Species: Dictyostelium discoideum
Database: Gene Ontology annotations
Description: The action of a molecule that contributes to the structural integrity of a complex.
Identifier: GO:0005198
Parent terms: is a molecular_function
Child terms with annotated genes: structural constituent of ribosome (146); structural constituent of cell wall (2); structural constituent of cytoskeleton (37); extracellular matrix structural constituent (40); structural constituent of nuclear pore (23); structural constituent of chromatin (18); protein complex scaffold activity (5)
Aspect: molecular function
Evidence codes: IBA biological aspect of ancestor; IDA direct assay; IEA electronic annotation; ISS sequence or structural similarity; TAS traceable author statement

Genes annotated directly (7):
- pppA (protein phosphatase 2A scaffold subunit): enables, IDA PMID:10491107; IDA PMID:21562226
- sec13 (WD40 repeat-containing protein): enables, IEA; IBA
- med9 (hypothetical protein): enables, ISS
- ecmA (extracellular matrix protein ST430): enables, TAS PMID:8016318
- psmD6 (26S proteasome non-ATPase regulatory subunit 6): enables, ISS; IBA
- ahhA (alpha adducin): enables, ISS
- ecmB (extracellular matrix protein ST310): enables, TAS PMID:8016318

Genes annotated directly: enables, IBA (9):
act29, act32, CSN1, DDB_G0280777, lyrm4, psmD11, psmD13, sec31, vps25

Genes annotated directly: enables, IEA (9):
copB, clc, copA, DDB_G0277257, copE, chcA, DDB_G0289571, copB2, copG

Further genes annotated to more specific terms (270):
DDB_G0278439, rpl13, DDB_G0282589, DDB_G0293878, rplp1B, rps16, mrpl14, act27, DDB_G0278421, act13, mrpl2, act24, mrpl33, ecmC, rps27, DDB_G0290147, act25, rpl37, rps28, DDB_G0270622, DDB_G0277355, H3a, DDB_G0272200, mrps12, rps14,
mrps2, DDB_G0278565, rpl6, nup93, ubqG, DDB_G0286649, rps24, mrps17, rpl28, abpA, DDB_G0269502, act14, ecmL, rplP1, DDB_G0274959, DDB_G0278519, DDB_G0279963, DDB_G0269762, DDB_G0286373, H2Av3, spt5, culB, DDB_G0292054, rpl27a, act19,
nutf2, DDB_G0289363, H4a, DDB_G0286455, DDB_G0278423, DDB_G0279039, mrpl11, rps19, rps3a, rps23, DDB_G0278537, rps15, staA, act5, rps30-2, ubqN, rpl35, act22, ubqH, rps4, rps7, rpl3, mrpl16, act28, DDB_G0281889,
act9, act3, act1, DDB_G0268246, rpl18, DDB_G0284287, H2AZ, DDB_G0278195, rps12, act18, H3v1, rpl23, H2Bv1, DDB_G0275673, rps21, act16, pspB, H1, act4, mrps10, DDB_G0289469, DDB_G0278553, staB, mrpl34, rps26,
culD, rpl23a, act20, rpl18a, tubB, rpl11, act10, nup98, rpl12, ubqB, act2, DDB_G0268114, nedd8l1, rps13, culA, DDB_G0292080, rpl17, rps9, DDB_G0292882, rpl22, DDB_G0281233, rpl10a, rpl7, ubqO, act17,
DDB_G0269640, rpl34, DDB_G0283823, rpsA, DDB_G0268756, DDB_G0280277, DDB_G0273285, mrpl27, DDB_G0282255, ubqC, DDB_G0268106, H3v2, nedd8l2, mrpl22, fia, DDB_G0278561, arpH, DDB_G0293046, H3c, nup62, H3b, DDB_G0279527, rps6, rpl27, rpl38,
nup54, act12, act15, rps11, rpl29, DDB_G0290309, mrps19, rpl10, DDB_G0278437, DDB_G0292634, DDB_G0278559, rplP2, rpl8, DDB_G0292286, DDB_G0293534, H2Av2, act33, DDB_G0280799, DDB_G0278557, rpl30, rpl4, DDB_G0287821, rpl9, mrps4, rps18,
H4b, ubqI, DDB_G0282441, DDB_G0288073, act26, rlp24, act23, act31, DDB_G0283275, mrps7, ubqF, celB, DDB_G0281699, DDB_G0278399, rpl24, DDB_G0273771, DDB_G0277191, rps5, DDB_G0273795, nup85, DDB_G0272140, rps17, rpl36a, DDB_G0292096, rpl39,
act7, mrpl3, rps2, DDB_G0274407, DDB_G0280287, ecmD, DDB_G0276109, nup133, DDB_G0284303, rpl14, nup155, act6, DDB_G0274915, H2Bv2, rps3, rps10, rps29, rpl37A, DDB_G0278707, mrpl21, nup107, rpl31, rps20, rpl15-2, cotE,
tubA, ubqJ, DDB_G0275829, culE, rplP0, ubqD, H2AX, act21, culC, rps30-1, rpl32, DDB_G0283273, H2Av1, mrpl17, ecmK, DDB_G0278587, rps8, DDB_G0289429, rps25, rpl15-1, rpl19, DDB_G0283861, DDB_G0281601, DDB_G0279045, mrps14,
rpl13a, DDB_G0293090, rps15a, mrpl15, ubqA, act8, rpl36, act11, DDB_G0273295, rpl26, mrps8, DDB_G0290299, rpl22a, rpl5, DDB_G0290311, rpl35a, rpl21, DDB_G0272294, mrpl6, H2Bv3
